Lymphocytic Choriomeningitis
Homo sapiens, Harmonizome dataset DisGeNET Gene-Disease Associations

A viral infectious disease that results_in infection located_in brain, or located_in meninges, or located_in brain and meninges, has_material_basis_in Lymphocytic choriomeningitis virus, which is transmitted_by common house mouse, Mus musculus. The infection has_symptom fever, has_symptom lack of appetite, has_symptom headache, has_symptom muscle aches, has_symptom malaise, has_symptom nausea, and has_symptom vomiting. (Human Disease Ontology, DOID_12155)

Link: https://www.disgenet.org/browser/0/1/0/C0024266
Set type: disease
Association: gene-disease associations curated from genetic association studies
Measurement: genetic association by data aggregation from genome-wide association and other genetic association studies

Genes (140):
- IFNLR1 (interferon lambda receptor 1)
- FAT1 (FAT atypical cadherin 1)
- CD80 (CD80 molecule)
- ADAR (adenosine deaminase RNA specific)
- TNF (tumor necrosis factor)
- IL10 (interleukin 10)
- STAT2 (signal transducer and activator of transcription 2)
- FAS (Fas cell surface death receptor)
- NELFCD (negative elongation factor complex member C/D)
- UBD (ubiquitin like modifier D)
- S100A9 (S100 calcium binding protein A9)
- EZH2 (enhancer of zeste 2 polycomb repressive complex 2 subunit)
- RIPK1 (receptor interacting serine/threonine kinase 1)
- RAB5C (RAB5C, member RAS oncogene family)
- TNFRSF9 (TNF receptor superfamily member 9)
- TNFRSF8 (TNF receptor superfamily member 8)
- GOPC (golgi associated PDZ and coiled-coil motif containing)
- CPVL (carboxypeptidase vitellogenic like)
- IL4 (interleukin 4)
- STX11 (syntaxin 11)
- CTNNB1 (catenin beta 1)
- NR1H4 (nuclear receptor subfamily 1 group H member 4)
- IRF9 (interferon regulatory factor 9)
- PDCD1 (programmed cell death 1)
- CD274 (CD274 molecule)
- CHAT (choline O-acetyltransferase)
- CDK2AP2 (cyclin dependent kinase 2 associated protein 2)
- RAG1 (recombination activating 1)
- SF3B6 (splicing factor 3b subunit 6)
- GRN (granulin precursor)
- CLEC12A (C-type lectin domain family 12 member A)
- IL33 (interleukin 33)
- SOX2 (SRY-box transcription factor 2)
- HNF1A (HNF1 homeobox A)
- TLR2 (toll like receptor 2)
- FBLIM1 (filamin binding LIM protein 1)
- STAT4 (signal transducer and activator of transcription 4)
- SOSTDC1 (sclerostin domain containing 1)
- FGL2 (fibrinogen like 2)
- MYD88 (MYD88 innate immune signal transduction adaptor)
- CD27 (CD27 molecule)
- CRACR2A (calcium release activated channel regulator 2A)
- HIF1A (hypoxia inducible factor 1 subunit alpha)
- ADM (adrenomedullin)
- XPR1 (xenotropic and polytropic retrovirus receptor 1)
- CD47 (CD47 molecule)
- VHLL (VHL like)
- DAG1 (dystroglycan 1)
- HAVCR2 (hepatitis A virus cellular receptor 2)
- MS4A1 (membrane spanning 4-domains A1)
- ARMC5 (armadillo repeat containing 5)
- IFNA1 (interferon alpha 1)
- TLR4 (toll like receptor 4)
- IL23A (interleukin 23 subunit alpha)
- CEACAM1 (CEA cell adhesion molecule 1)
- CXCR3 (C-X-C motif chemokine receptor 3)
- CCL2 (C-C motif chemokine ligand 2)
- TCF7 (transcription factor 7)
- PHB1 (prohibitin 1)
- KRT20 (keratin 20)
- SLAMF1 (signaling lymphocytic activation molecule family member 1)
- KRT1 (keratin 1)
- YME1L1 (YME1 like 1 ATPase)
- PTPN22 (protein tyrosine phosphatase non-receptor type 22)
- IFNGR1 (interferon gamma receptor 1)
- PSMB10 (proteasome 20S subunit beta 10)
- IL2 (interleukin 2)
- IMPDH2 (inosine monophosphate dehydrogenase 2)
- CD2AP (CD2 associated protein)
- NR0B2 (nuclear receptor subfamily 0 group B member 2)
- AGFG1 (ArfGAP with FG repeats 1)
- PRF1 (perforin 1)
- SELL (selectin L)
- USP18 (ubiquitin specific peptidase 18)
- THBS1 (thrombospondin 1)
- IRF7 (interferon regulatory factor 7)
- IL7R (interleukin 7 receptor)
- FOXP3 (forkhead box P3)
- ADAM7 (ADAM metallopeptidase domain 7)
- RPAIN (RPA interacting protein)
- EGR2 (early growth response 2)
- IL7 (interleukin 7)
- NPC1 (NPC intracellular cholesterol transporter 1)
- IL27 (interleukin 27)
- GYPC (glycophorin C (Gerbich blood group))
- FCER1G (Fc epsilon receptor Ig)
- SUB1 (SUB1 regulator of transcription)
- CSF2 (colony stimulating factor 2)
- IL17D (interleukin 17D)
- IL27RA (interleukin 27 receptor subunit alpha)
- TREM1 (triggering receptor expressed on myeloid cells 1)
- DUSP10 (dual specificity phosphatase 10)
- CDC42 (cell division cycle 42)
- CD44 (CD44 molecule (IN blood group))
- CXCL10 (C-X-C motif chemokine ligand 10)
- CXCL8 (C-X-C motif chemokine ligand 8)
- TOX (thymocyte selection associated high mobility group box)
- IL21 (interleukin 21)
- PML (PML nuclear body scaffold)
- IFNG (interferon gamma)
- MTOR (mechanistic target of rapamycin kinase)
- IL22 (interleukin 22)
- FCGR2B (Fc gamma receptor IIb)
- MBP (myelin basic protein)
- DCAF1 (DDB1 and CUL4 associated factor 1)
- LAMTOR2 (late endosomal/lysosomal adaptor, MAPK and MTOR activator 2)
- CTLA4 (cytotoxic T-lymphocyte associated protein 4)
- KDM1A (lysine demethylase 1A)
- CDKN2A (cyclin dependent kinase inhibitor 2A)
- CXCL9 (C-X-C motif chemokine ligand 9)
- CA9 (carbonic anhydrase 9)
- ICOS (inducible T cell costimulator)
- SH3KBP1 (SH3 domain containing kinase binding protein 1)
- TRAF1 (TNF receptor associated factor 1)
- CCR5 (C-C motif chemokine receptor 5)
- WAS (WASP actin nucleation promoting factor)
- PSMB8 (proteasome 20S subunit beta 8)
- PTPN2 (protein tyrosine phosphatase non-receptor type 2)
- TMBIM4 (transmembrane BAX inhibitor motif containing 4)
- IL6 (interleukin 6)
- KLRK1 (killer cell lectin like receptor K1)
- ATP5F1B (ATP synthase F1 subunit beta)
- GZMB (granzyme B)
- SPRY1 (sprouty RTK signaling antagonist 1)
- KDM6A (lysine demethylase 6A)
- PRDX3 (peroxiredoxin 3)
- STAT1 (signal transducer and activator of transcription 1)
- FOXO3 (forkhead box O3)
- HLA-A (major histocompatibility complex, class I, A)
- IRF2 (interferon regulatory factor 2)
- NR5A2 (nuclear receptor subfamily 5 group A member 2)
- ERVW-1 (endogenous retrovirus group W member 1, envelope)
- CABIN1 (calcineurin binding protein 1)
- TYROBP (transmembrane immune signaling adaptor TYROBP)
- IFNA13 (interferon alpha 13)
- KLRC4-KLRK1 (KLRC4-KLRK1 readthrough)
- IL17A (interleukin 17A)
- HLA-DRB1 (major histocompatibility complex, class II, DR beta 1)
- RPP14 (ribonuclease P/MRP subunit p14)
- SH2D1A (SH2 domain containing 1A)
